microRNA set: cell proliferation in midbrain
Species: Homo sapiens
Database: miEAA, miRPathDB GO Biological process mature

microRNAs (1):
hsa-miR-199a-5p
